Pseudomonas sp. 109: curated Gene Ontology annotations
Source: UniProt-GOA
Evidence codes: ISS sequence or structural similarity

extracellular region (cellular component, GO:0005576)
- lipL (Triacylglycerol lipase): located in, ISS
